# interleukin-17A-mediated signaling pathway (GO:0038173)

Organism: Homo sapiens
Source: miEAA, GO Annotations indirect mature

microRNAs (220):
hsa-miR-5696 hsa-miR-491-5p hsa-miR-3689a-3p hsa-miR-1304-5p hsa-miR-1253 hsa-miR-520h hsa-miR-6513-5p hsa-miR-1250-3p hsa-miR-125a-5p hsa-miR-106b-5p hsa-miR-3940-3p hsa-miR-4483 hsa-miR-6869-5p hsa-miR-302a-3p hsa-miR-497-5p hsa-miR-7847-3p hsa-miR-4676-5p hsa-miR-6785-5p hsa-miR-6807-5p hsa-miR-92a-3p hsa-miR-520d-3p hsa-miR-6799-5p hsa-miR-373-3p hsa-miR-2392 hsa-miR-887-5p
hsa-miR-10b-3p hsa-miR-146a-5p hsa-miR-6797-5p hsa-miR-377-5p hsa-miR-4438 hsa-miR-153-5p hsa-miR-372-3p hsa-miR-1249-5p hsa-miR-4426 hsa-miR-6133 hsa-miR-30c-1-3p hsa-miR-1225-3p hsa-miR-5001-3p hsa-miR-6745 hsa-miR-8064 hsa-miR-6514-5p hsa-miR-146b-5p hsa-miR-6769b-5p hsa-miR-92a-2-5p hsa-miR-6770-5p hsa-miR-520e-3p hsa-miR-4434 hsa-miR-135b-5p hsa-miR-5089-5p hsa-miR-26b-5p
hsa-miR-3163 hsa-miR-664b-3p hsa-miR-6763-5p hsa-miR-6821-5p hsa-miR-875-5p hsa-miR-5703 hsa-miR-375-3p hsa-miR-10a-5p hsa-miR-6808-5p hsa-miR-1343-5p hsa-miR-15a-5p hsa-miR-6748-5p hsa-miR-7162-3p hsa-miR-302c-3p hsa-miR-5589-3p hsa-miR-30a-5p hsa-miR-520b-3p hsa-miR-3913-5p hsa-miR-633 hsa-miR-410-3p hsa-miR-3175 hsa-miR-4709-3p hsa-miR-15b-5p hsa-miR-20b-5p hsa-miR-526b-3p
hsa-miR-6766-5p hsa-miR-7106-5p hsa-miR-2116-3p hsa-miR-6760-5p hsa-miR-6127 hsa-miR-500a-3p hsa-miR-143-5p hsa-miR-5586-3p hsa-miR-5571-5p hsa-miR-1295b-3p hsa-miR-17-5p hsa-miR-3150a-3p hsa-miR-6516-5p hsa-miR-5589-5p hsa-miR-363-5p hsa-miR-1910-3p hsa-miR-545-3p hsa-miR-6893-5p hsa-miR-6847-3p hsa-miR-424-5p hsa-miR-6851-5p hsa-miR-6499-3p hsa-miR-20a-5p hsa-miR-98-5p hsa-miR-4635
hsa-miR-150-5p hsa-miR-6812-3p hsa-miR-6814-5p hsa-miR-3689d hsa-miR-4731-5p hsa-miR-7151-3p hsa-miR-4537 hsa-miR-6506-5p hsa-miR-4534 hsa-miR-190a-3p hsa-miR-6129 hsa-miR-143-3p hsa-miR-335-3p hsa-miR-34a-5p hsa-miR-6811-3p hsa-let-7b-5p hsa-miR-579-3p hsa-miR-512-3p hsa-miR-6878-5p hsa-miR-149-3p hsa-miR-5692a hsa-miR-940 hsa-miR-6858-3p hsa-miR-3120-5p hsa-miR-135a-5p
hsa-miR-6880-5p hsa-miR-6083 hsa-miR-450a-1-3p hsa-miR-6756-5p hsa-miR-335-5p hsa-miR-30c-2-3p hsa-miR-106a-5p hsa-miR-6825-5p hsa-miR-4772-3p hsa-miR-4524a-5p hsa-miR-3689b-3p hsa-miR-214-5p hsa-miR-520g-3p hsa-miR-8082 hsa-miR-6134 hsa-miR-3978 hsa-miR-16-5p hsa-miR-1305 hsa-miR-411-5p hsa-miR-2682-5p hsa-miR-6832-5p hsa-miR-6872-3p hsa-miR-520c-3p hsa-miR-4510 hsa-miR-3671
hsa-miR-155-3p hsa-miR-24-3p hsa-miR-2114-3p hsa-miR-5197-3p hsa-miR-6883-5p hsa-miR-302e hsa-miR-93-5p hsa-miR-4662a-5p hsa-miR-3914 hsa-miR-4713-5p hsa-miR-520a-3p hsa-miR-1273h-5p hsa-miR-575 hsa-miR-4284 hsa-miR-4516 hsa-miR-548au-3p hsa-miR-3202 hsa-miR-6838-5p hsa-miR-6888-3p hsa-miR-892b hsa-miR-6779-5p hsa-miR-1247-3p hsa-miR-3145-3p hsa-miR-195-5p hsa-miR-449c-5p
hsa-miR-4647 hsa-miR-3122 hsa-miR-302d-3p hsa-miR-6086 hsa-miR-607 hsa-miR-619-5p hsa-miR-646 hsa-miR-6511a-5p hsa-miR-6765-5p hsa-miR-16-1-3p hsa-miR-7854-3p hsa-miR-374a-5p hsa-miR-4728-5p hsa-miR-532-3p hsa-miR-7977 hsa-miR-1827 hsa-miR-498-5p hsa-miR-1226-5p hsa-miR-4653-3p hsa-miR-3689c hsa-miR-4662b hsa-miR-7160-5p hsa-miR-3152-3p hsa-miR-6769a-5p hsa-miR-34b-5p
hsa-miR-6780a-5p hsa-miR-6823-3p hsa-miR-186-3p hsa-miR-939-5p hsa-miR-6504-3p hsa-miR-455-3p hsa-miR-599 hsa-miR-519d-3p hsa-miR-103a-3p hsa-miR-4524b-5p hsa-miR-6130 hsa-miR-1293 hsa-miR-503-5p hsa-miR-6788-5p hsa-miR-6514-3p hsa-miR-30b-3p hsa-miR-302b-3p hsa-miR-4279 hsa-miR-1233-3p hsa-miR-107
